basement membrane organization
Homo sapiens, Harmonizome dataset GO Biological Process Annotations 2023

A process that is carried out at the cellular level which results in the assembly, arrangement of constituent parts, or disassembly of the basement membrane. (Gene Ontology, GO_0071711)

Link: http://amigo.geneontology.org/amigo/term/GO_0071711
Set type: biological process
Association: gene-biological process associations from curated gene annotations
Measurement: association by literature curation

Genes (11):
HPN, NID1, HMCN1, CTSS, FLRT2, CMA1, COL4A1, RAMP2, MLF2, PXDN, NID2
